# MYELOPROLIFERATIVE DISORDER, CHRONIC, WITH EOSINOPHILIA

Organism: Homo sapiens
Source: DisGeNET, all sources
Class: Disease or Syndrome

Score 0.3 or more (1):
PDGFRB

Score 0.1 to 0.3 (3):
CEACAM5, EGFR, VEGFA

Score below 0.1, mostly text-mined (115):
- IL17A (interleukin 17A)
- ALK (ALK receptor tyrosine kinase)
- IL10 (interleukin 10)
- ADA (adenosine deaminase)
- CEACAM3 (CEA cell adhesion molecule 3)
- CEACAM7 (CEA cell adhesion molecule 7)
- IFNG (interferon gamma)
- IL2 (interleukin 2)
- KRAS (KRas proto-oncogene, GTPase)
- PSG2 (pregnancy specific beta-1-glycoprotein 2)
- CD274 (CD274 molecule)
- ENO2 (enolase 2)
- FN1 (fibronectin 1)
- CXCL1 (C-X-C motif chemokine ligand 1)
- CXCL8 (C-X-C motif chemokine ligand 8)
- KRT19 (keratin 19)
- MUC1 (mucin 1, cell surface associated)
- NCAM1 (neural cell adhesion molecule 1)
- CCL2 (C-C motif chemokine ligand 2)
- SPP1 (secreted phosphoprotein 1)
- TP53 (tumor protein p53)
- IL17D (interleukin 17D)
- MYDGF (myeloid derived growth factor)
- MUC16 (mucin 16, cell surface associated)
- IL27 (interleukin 27)
- ALPP (alkaline phosphatase, placental)
- ANGPT2 (angiopoietin 2)
- ANXA5 (annexin A5)
- APOE (apolipoprotein E)
- ARR3 (arrestin 3)
- ATHS (atherosclerosis susceptibility (lipoprotein associated))
- VPS51 (VPS51 subunit of GARP complex)
- CAPN1 (calpain 1)
- CASR (calcium sensing receptor)
- CD80 (CD80 molecule)
- CHUK (component of inhibitor of nuclear factor kappa B kinase complex)
- COMT (catechol-O-methyltransferase)
- CRP (C-reactive protein)
- CSF2 (colony stimulating factor 2)
- CSF3 (colony stimulating factor 3)
- CTLA4 (cytotoxic T-lymphocyte associated protein 4)
- CTSG (cathepsin G)
- CXADR (CXADR cell adhesion molecule)
- DCN (decorin)
- ERBB2 (erb-b2 receptor tyrosine kinase 2)
- ESAT (esterase activator)
- FCGR3A (Fc gamma receptor IIIa)
- FCGR3B (Fc gamma receptor IIIb)
- GFAP (glial fibrillary acidic protein)
- CXCR3 (C-X-C motif chemokine receptor 3)
- HIF1A (hypoxia inducible factor 1 subunit alpha)
- HLA-A (major histocompatibility complex, class I, A)
- HLA-B (major histocompatibility complex, class I, B)
- HLA-DRB1 (major histocompatibility complex, class II, DR beta 1)
- HSP90AB1 (heat shock protein 90 alpha family class B member 1)
- ICAM1 (intercellular adhesion molecule 1)
- ID1 (inhibitor of DNA binding 1)
- IL1B (interleukin 1 beta)
- CXCR2 (C-X-C motif chemokine receptor 2)
- CXCL10 (C-X-C motif chemokine ligand 10)
- KIT (KIT proto-oncogene, receptor tyrosine kinase)
- LTA4H (leukotriene A4 hydrolase)
- EPCAM (epithelial cell adhesion molecule)
- MDK (midkine)
- CD99 (CD99 molecule (Xg blood group))
- MAP3K11 (mitogen-activated protein kinase kinase kinase 11)
- MMP1 (matrix metallopeptidase 1)
- MTX1 (metaxin 1)
- PCNA (proliferating cell nuclear antigen)
- PKM (pyruvate kinase M1/2)
- PRKAR1A (protein kinase cAMP-dependent type I regulatory subunit alpha)
- RET (ret proto-oncogene)
- SCD (stearoyl-CoA desaturase)
- CCL17 (C-C motif chemokine ligand 17)
- CCL20 (C-C motif chemokine ligand 20)
- CCL22 (C-C motif chemokine ligand 22)
- SLPI (secretory leukocyte peptidase inhibitor)
- SPG7 (SPG7 matrix AAA peptidase subunit, paraplegin)
- TGFB1 (transforming growth factor beta 1)
- NKX2-1 (NK2 homeobox 1)
- TK1 (thymidine kinase 1)
- TKT (transketolase)
- TLR2 (toll like receptor 2)
- TNF (tumor necrosis factor)
- TTF1 (transcription termination factor 1)
- CXCR4 (C-X-C motif chemokine receptor 4)
- CCDC6 (coiled-coil domain containing 6)
- EBAG9 (estrogen receptor binding site associated antigen 9)
- CD163 (CD163 molecule)
- NR1I3 (nuclear receptor subfamily 1 group I member 3)
- BCL2L11 (BCL2 like 11)
- TRIM13 (tripartite motif containing 13)
- CCL27 (C-C motif chemokine ligand 27)
- ESM1 (endothelial cell specific molecule 1)
- SMUG1 (single-strand-selective monofunctional uracil-DNA glycosylase 1)
- ATRNL1 (attractin like 1)
- B3GAT1 (beta-1,3-glucuronyltransferase 1)
- PDLIM3 (PDZ and LIM domain 3)
- TMEM97 (transmembrane protein 97)
- EML4 (EMAP like 4)
- FOXP3 (forkhead box P3)
- NAT10 (N-acetyltransferase 10)
- SEMA6A (semaphorin 6A)
- VTCN1 (V-set domain containing T cell activation inhibitor 1)
- ASRGL1 (asparaginase and isoaspartyl peptidase 1)
- COL18A1 (collagen type XVIII alpha 1 chain)
- HAVCR2 (hepatitis A virus cellular receptor 2)
- IL33 (interleukin 33)
- ROMO1 (reactive oxygen species modulator 1)
- MIR141 (microRNA 141)
- MIR21 (microRNA 21)
- MIR24-1 (microRNA 24-1)
- MIR93 (microRNA 93)
- CXADRP1 (CXADR pseudogene 1)
- MIR4772 (microRNA 4772)

UMLS: C1851585
